# nuclear DNA replication

Organism: Schizosaccharomyces pombe
Source: Gene Ontology annotations
Aspect: biological process
Evidence codes: IEA electronic annotation; IGI genetic interaction; IMP mutant phenotype; ISO sequence orthology

The DNA-dependent DNA replication that occurs in the nucleus of eukaryotic organisms as part of the cell cycle.

Genes annotated directly (10):
- ssb1 (DNA replication factor A subunit Ssb1): involved in, IMP (happens during meiotic S phase) PMID:10888871; IMP (happens during mitotic S phase) PMID:26041456; IMP (happens during mitotic S phase) PMID:9111307
- mcm4 (MCM DNA helicase complex subunit Mcm4): involved in, IMP (happens during meiotic S phase) PMID:11854402
- cdc1 (DNA-directed DNA polymerase delta subunit Cdc1): involved in, IMP (happens during meiotic S phase) PMID:10888871
- pol1 (DNA-directed DNA polymerase alpha catalytic subunit POL1): involved in, IMP (happens during meiotic S phase) PMID:10888871; IEA
- rem1 (meiosis specific cyclin Rem1): involved in, IGI with cig2 PMID:16024772
- psf2 (GINS complex subunit Psf2): involved in, IMP PMID:15466421
- mcb1 (mini-chromosome maintenance complex-binding protein mcb1): involved in, IMP (happens during mitotic S phase) PMID:21813639
- cdc20 (DNA polymerase epsilon catalytic subunit Cdc20): involved in, IMP (happens during meiotic S phase) PMID:10888871
- orc1 (origin recognition complex subunit Orc1): involved in, IMP (happens during mitotic S phase) PMID:8618924
- top3 (DNA topoisomerase III): involved in, IMP PMID:12235386

Genes annotated directly: involved in, ISO (4):
elg1, rnh201, slx4, ssb3

Further genes annotated to more specific terms (55):
- cdc17 (ATP-dependent DNA replication ligase Cdc17)
- cdc18 (MCM loader)
- cdc23 (MCM-associated protein Mcm10)
- cdc24 (DNA replication protein Cdc24)
- cdc27 (DNA polymerase delta subunit Cdc27)
- cdc45 (DNA replication pre-initiation complex subunit Cdc45)
- cdc6 (DNA-directed DNA polymerase delta Cdc6)
- cdm1 (DNA polymerase delta subunit Cdm1)
- cdt1 (DNA replication licensing factor Cdt1)
- ctp1 (CtIP family endonuclease)
- dna2 (DNA replication endonuclease-helicase Dna2)
- dpb2 (DNA polymerase epsilon catalytic subunit B Dpb2)
- dpb3 (DNA polymerase epsilon Dpb3)
- dpb4 (DNA polymerase epsilon subunit Dpb4)
- drc1 (DNA replication preinitiation complex assembly protein)
- exo1 (exonuclease I Exo1)
- fbh1 (DNA helicase I, ubiquitin ligase F-box adaptor Fbh1)
- fml1 (ATP-dependent 3' to 5' DNA helicase)
- fml2 (ATP-dependent 3'-5'-directionality DNA helicase fml2)
- mcl1 (DNA polymerase alpha accessory factor Mcl1)
- mcm2 (MCM DNA helicase complex subunit Mcm2)
- mcm3 (MCM DNA helicase complex subunit Mcm3)
- mcm5 (MCM DNA helicase complex subunit Mcm5)
- mcm6 (MCM DNA helicase complex subunit Mcm6)
- mcm7 (DNA replication licensing factor Mcm7)
- mgs1 (DNA replication ATPase)
- mrc1 (claspin)
- nup132 (nucleoporin, WD repeat Nup132)
- orc5 (origin recognition complex subunit Orc5)
- pcf1 (histone H3-H4 chaperone, CAF assembly factor (CAF-1) complex subunit A Pcf1)
- pcf2 (CAF assembly factor complex subunit B Pcf2)
- pcf3 (CAF assembly factor complex subunit B Pcf3)
- pcn1 (DNA polymerase delta processivity factor)
- pfh1 (DNA repair and recombination protein)
- pmt3 (small ubiquitin-like modifier pmt3)
- psf1 (GINS complex subunit Psf1)
- rad50 (DNA repair protein Rad50)
- rad51 (RecA family recombinase RAD51)
- rad52 (DNA recombination mediator Rad52 (previously Rad22))
- rfc1 (DNA replication factor C complex subunit Rfc1)
- rfc2 (DNA replication factor C complex subunit Rfc2)
- rfc3 (DNA replication factor C complex subunit Rfc3)
- rfc4 (DNA replication factor C complex subunit Rfc4)
- rfc5 (DNA replication factor C complex subunit Rfc5)
- rnh1 (ribonuclease H Rnh1)
- rnh202 (ribonuclease H2 complex subunit)
- rnh203 (ribonuclease H2 complex subunit)
- rpn10 (proteasome regulatory particle base subunit RPN10)
- rqh1 (RecQ type DNA helicase Rqh1)
- sap1 (switch-activating protein Sap1)
- sld3 (DNA replication pre-initiation complex subunit Sld3)
- spb70 (DNA-directed DNA polymerase alpha subunit Spb70)
- SPOM_SPCC737.07C (DNA polymerase alpha-associated DNA helicase A)
- srs2 (UvrD subfamily ATP-dependent DNA helicase)
- ubp15 (ubiquitin hydrolase Ubp15)

Identifier: GO:0033260
Synonyms: DNA replication involved in S phase; DNA replication involved in S-phase; nuclear cell cycle DNA replication
Parent terms: is a cell cycle DNA replication
Child terms with annotated genes: pre-replicative complex assembly involved in nuclear cell cycle DNA replication (3); premeiotic DNA replication (6); DNA replication preinitiation complex assembly (3); nuclear cell cycle DNA replication initiation (18); DNA strand elongation involved in nuclear cell cycle DNA replication (18); mitotic DNA replication (58)
